# succinyl-CoA:3-oxo-acid CoA-transferase activity (GO:0008260)

Organism: Mus musculus
Source: miEAA, GO Annotations indirect mature

microRNAs (2):
- mmu-miR-188-3p
- mmu-miR-362-5p
